Gene set: protruding vulva WBPhenotype:0000697
Species: Caenorhabditis elegans
Database: WormEnrichr library Phenotypes WormBase 2018
Set type: genes associated with a phenotype

Genes (797):
21ur-12960, aakg-5, abc-1, abce-1, abcf-1, abi-1, acn-1, aco-2, act-1, act-2, act-3, act-4, act-5, adr-1, adsl-1, adss-1, aex-6, air-2, alg-1, algn-8, ant-1.3, apc-17, apc-2, arch-1, ard-1,
arf-1, arf-5, ash-2, aspm-1, atp-5, B0001.7, B0207.6, baf-1, bar-1, bcas-2, bcc-1, bec-1, bed-3, ben-1, bicd-1, bir-1, blmp-1, bop-1, bub-1, bud-13, bud-31, bus-8, bus-8A, byn-1, C03A7.2,
C03D6.1, C06A5.3, C06E4.6, C08F8.2, C09F5.1, C15C6.3, C15H7.4, C16A3.6, C18A3.3, C18H2.4, C23H3.5, C26B9.3, C36E8.4, C37A2.t1, C43E11.9, C46A5.4, C46H11.6, C48B6.2, C53H9.2, cacn-1, cam-1, cap-2, capg-1, capg-2, cash-1,
cbp-1, cbp-2, cbp-3, ccf-1, ccnk-1, cct-1, cct-2, cct-5, cct-6, cct-7, cct-8, cdc-37, cdc-42, cdc-48.3, cdc-6, cdk-1, cdk-12, cdk-4, cdl-1, cdt-1, cdt-2, CE7X_3.2, cec-2, cec-7, ced-10,
ceh-86, ceh-91, cfim-1, cgh-1, chp-1, chtl-1, cid-1, cir-1, cki-1, cle-1, clec-1, clec-171, clpf-1, clpp-1, clsp-1, cog-1, cogc-1, cogc-2, cogc-3, cogc-4, col-14, col-48, cox-6C, cpar-1, cpsf-2,
crn-1, csn-1, csn-4, csn-5, csnk-1, ctf-4, ctf-8, cul-4, cya-1, cyb-3, cyc-1, cye-1, cyh-1, cyk-1, cyk-4, D1054.17, D1054.3, D1069.3, D2045.9, dao-5, dcaf-1, dcaf-13, dcn-1, dcp-66, dcr-1,
ddb-1, ddx-10, ddx-15, ddx-23, ddx-46, dig-1, dlc-1, dli-1, dmd-5, dnj-13, dnsn-1, dpl-1, dpy-17, dpy-22, dpy-26, dsb-3, dscc-1, dsh-2, dss-1, dut-1, dyrb-1, E02D9.1, E02H1.1, E04F6.4, eas-1,
eat-20, ebax-1, ect-2, eef-2, eff-1, egl-13, egl-15, egl-18, egl-19, egl-43, ego-2, eif-2Bdelta, eif-2Bepsilon, eif-2beta, eif-3.D, eif-3.E, eif-3.F, eif-3.G, eif-4A3, ekl-4, ekl-6, elb-1, elk-2, emb-1, emb-27,
emb-30, end-1, enol-1, ent-1, ent-2, epi-1, erp-44.1, evl-14, evl-20, F01G4.6, F07E5.5, F10E9.5, F19B6.1, F25H2.4, F25H8.2, F27C1.3, F27C1.4, F29A7.6, F31C3.6, F31F4.1, F33D11.10, F37A4.6, F37B12.1, F45G2.8, F52C6.13,
F53E2.2, F53F4.11, F54C9.9, F55F8.2, F56B3.4, F56F11.4, F57B10.8, F57B9.8, fbf-2, fbxb-41, fkh-6, fnta-1, fos-1, fzy-1, gei-17, gei-4, gen-1, gex-2, gex-3, gfi-2, gfrl-1, gip-2, glb-4, gld-2, gld-4,
goa-1, gogo-1, gon-1, gon-14, gon-2, gop-2, grdn-1, gsa-1, gsto-1, gtf-2F1, gtf-2H4, gtnt-39, guk-1, H20J04.4, H32C10.1, ham-3, hbl-1, hcp-3, hcp-6, hda-1, hel-1, him-1, him-4, hinf-1, his-1,
his-18, his-28, his-38, his-48, his-5, his-50, his-58, his-61, his-62, his-65, his-66, his-72, hlh-2, hlh-28, hlh-29, hlh-4, hmg-1.2, hmg-4, hrpa-1, hrpr-1, hsf-1, hsp-110, hsp-90, hsr-9, htz-1,
icd-1, icd-2, idha-1, idhg-1, ifb-1, iff-2, ify-1, ina-1, ins-17, ints-1, ints-4, ints-5, inx-12, inx-13, isw-1, isy-1, K03B4.1, K04C2.2, K07F5.14, K09E4.1, K09H9.7, K10D2.5, K10G9.2, K12H4.3, K12H4.5,
kbp-1, kbp-3, kbp-4, kdin-1, kin-10, kin-19, kin-3, kle-2, klp-19, knl-1, knl-3, lag-1, larp-1, ldb-1, leo-1, let-335, let-346, let-355, let-381, let-413, let-418, let-420, let-49, let-526, let-60,
let-70, let-754, let-765, lev-11, lin-1, lin-12, lin-13, lin-14, lin-17, lin-18, lin-23, lin-25, lin-26, lin-29, lin-31, lin-40, lin-42, lin-53, lin-54, lin-66, lin-9, lipt-1, lit-1, lmn-1, lpd-7,
lsy-12, lsy-2, lsy-22, M03F4.6, M18.6, mab-10, mab-12, mab-4, mab-8, mac-1, mat-1, mat-3, mcd-1, mcm-2, mcm-3, mcm-6, mcm-7, mdf-1, mdf-2, mdt-10, mdt-17, mdt-19, mdt-22, mdt-28, mdt-6,
mdt-9, mec-7, mek-2, mep-1, met-2, mett-10, mfap-1, mgrn-1, mig-14, mig-15, mig-22, mig-6, mlt-2, moa-2, moc-3, mog-4, mog-7, mom-1, mpk-1, mrg-1, mrpl-23, mrpl-32, mrpl-37, mrpl-50, mrps-18B,
mrps-30, mrps-9, mtr-4, myrf-1, nap-1, nath-10, ncbp-1, ncbp-2, ndc-80, ndk-1, ndub-3, ndub-7, nduf-7, ned-8, nekl-3, nemp-1, nep-16, nfyc-1, ngp-1, nhr-67, nmy-2, nobh-1, nol-16, nol-56, nol-58,
nop-1, npp-11, npp-2, npp-4, npp-8, npp-9, npr-3, npr-34, nprt-1, nst-1, ntl-2.1, ntl-3, nud-1, nuo-6, nxt-1, oac-46, orc-1, orc-2, orc-3, orc-4, orc-5, osm-11, osm-7, pab-1, pad-1,
pafo-1, pap-1, par-1, par-2, par-3, pas-3, pash-1, pax-3, pbrm-1, pdcd-2, peb-1, penr-1, pfd-1, pfd-3, pfd-5, pfd-6, pha-1, pha-4, phkg-1, pigu-1, pigv-1, pitr-1, pkc-3, plk-1, pmk-2,
pnk-4, pno-1, pold-2, pole-1, pole-2, pop-1, popl-4, ppfr-4, pri-1, pri-2, pro-1, prp-19, prp-21, prp-31, prp-4, prp-8, prp-9, prpf-4, pry-1, psf-1, psf-2, psf-3, pvl-4, pvl-5, pvl-6,
R02F2.7, R05D3.8, R144.11, R53.4, rab-10, rack-1, rae-1, ran-3, rba-1, rbd-1, rbm-22, rbm-28, rbm-34, rbm-39, rbx-1, ref-2, repo-1, rfc-3, rfl-1, rfp-1, rhgf-3, rib-1, riok-1, rnp-4, rnp-6,
rnp-7, rnr-1, rnr-2, rpa-2, rpap-2, rpb-11, rpb-12, rpb-5, rpb-8, rpc-1, rpc-25, rpl-11.1, rpl-23A.1, rpl-23A.2, rpl-31, rpl-36A, rpl-37.2, rpl-38, rpl-5, rpl-7A, rpoa-2, rpoa-49, rps-23, rps-3A, rpsa-1,
rsa-1, rsa-2, rsl-24D1, rsp-2, rsp-3, rsp-5, rsp-6, rsp-8, rsr-2, rtfo-1, ruvb-1, ruvb-2, sacy-1, sams-2, sams-3, sams-4, sams-5, san-1, sap-49, sas-6, sbp-1, scav-3, scc-1, scc-3, sco-1,
sdc-2, sds-22, sdz-30, sec-10, sec-8, sel-8, sel-9, sem-4, sem-5, sep-1, ser-3, sex-1, sfa-1, sft-4, sftb-1, sftb-2, sig-7, sin-3, skp-1, skr-1, skr-17, skr-18, skr-2, sld-2, smc-3,
smc-4, smg-1, smg-2, smg-3, smg-4, smg-5, smg-6, smg-7, smk-1, smo-1, smp-1, smz-2, sna-2, sna-3, snfc-5, snpc-1.1, snpc-3.4, snpc-4, snu-66, sod-2, sop-2, sor-1, sox-2, spd-1, spe-26,
spk-1, spt-5, sptf-3, sqst-5, src-2, sre-56, srf-4, srpa-68, sru-41, srw-33, srxa-10, ssl-1, stip-1, stu-10, stu-12, stu-14, stu-15, stu-8, swd-2.2, swsn-1, swsn-2.2, swsn-3, swsn-4, swsn-6, swsn-7,
syf-2, sys-1, syx-5, T01H3.2, T06E6.1, T08B2.11, T21B10.3, T23D8.3, T24H7.8, T26A8.4, T26G10.1, T28D6.5, T28D6.6, taf-1, taf-12, tag-267, tat-4, tat-5, tbb-2, tbcd-1, tbg-1, tcer-1, tcl-2, teg-4, tftc-3,
timm-17B.1, timm-23, tin-10, tin-9.1, tln-1, tni-3, top-1, tpst-1, tra-1, tra-2, trd-1, trm-61A, trr-1, ttc-4, txdc-9, uaf-1, uaf-2, uba-2, ubc-12, ubc-9, ula-1, ulp-4, unc-105, unc-15, unc-32,
unc-37, unc-59, unc-61, unc-62, unc-73, unc-77, uri-1, usp-39, usp-48, usp-5, utp-14, utx-1, vab-10, vab-19, vab-23, vbh-1, vgln-1, vha-3, vha-5, vps-28, vps-37, vrk-1, W05F2.3, W05F2.4, W09C5.1,
wbp-4, wdr-12, wdr-62, wrn-1, wve-1, xpd-1, xpo-2, Y111B2A.1, Y111B2A.12, Y23H5B.5, Y38E10A.3, Y41D4B.11, Y41D4B.4, Y44F5A.1, Y47G6A.30, Y47G6A.9, Y48G1C.8, Y48G8AL.15, Y49E10.21, Y51H7BR.8, Y51H7C.9, Y54E10BL.1, Y56A3A.6, Y57A10A.27, Y62E10A.23,
Y65B4BL.6, Y69H2.3, Y73B3A.18, Y73E7A.8, Y75B8A.7, Y77E11A.7, Y87G2A.1, Y95D11A.1, yap-1, zfh-2, zfp-1, ZK1127.5, ZK1128.3, ZK1248.11, ZK262.8, ZK632.2, ZK637.18, ZK686.1, ZK686.3, zyg-1, zyg-11, zyg-9
